Paracentrotus lividus: curated Gene Ontology annotations
Source: UniProt-GOA
Evidence codes: ISS sequence or structural similarity

DNA (cytosine-5-)-methyltransferase activity (molecular function, GO:0003886)
- DNMT (DNA (cytosine-5)-methyltransferase PliMCI): enables, ISS

GTPase activity (molecular function, GO:0003924)
- P18258 (Tubulin alpha-1 chain): enables, ISS

cytochrome-c oxidase activity (molecular function, GO:0004129)
- COIII (Cytochrome c oxidase subunit 3): enables, ISS
- COII (Cytochrome c oxidase subunit 2): enables, ISS
- COI (Cytochrome c oxidase subunit 1): enables, ISS

histone H3K14ub reader activity (molecular function, GO:0140258)
- DNMT: enables, ISS

histone H3K18ub reader activity (molecular function, GO:0140254)
- DNMT: enables, ISS

chromosomal DNA methylation maintenance following DNA replication (biological process, GO:0141119)
- DNMT: involved in, ISS

chromosome (cellular component, GO:0005694)
- DNMT: located in, ISS

heterochromatin (cellular component, GO:0000792)
- DNMT: is active in, ISS

mitochondrial inner membrane (cellular component, GO:0005743)
- MT-CYB (Cytochrome b): located in, ISS
- COIII: located in, ISS
- COII: located in, ISS
- COI: located in, ISS

nucleus (cellular component, GO:0005634)
- DNMT: located in, ISS; is active in, ISS
